Organism: Homo sapiens
Source: Harmonizome dataset GeneRIF Biological Term Annotations
Set type: biological term
Association: gene-biological term associations from literature-supported statements describing functions of genes
Measurement: association by literature curation

Genes (61):
- ABCB1 (ATP binding cassette subfamily B member 1)
- ADAM17 (ADAM metallopeptidase domain 17)
- AKT1 (AKT serine/threonine kinase 1)
- C3 (complement C3)
- CAMP (cathelicidin antimicrobial peptide)
- CD14 (CD14 molecule)
- CR2 (complement C3d receptor 2)
- CXCL8 (C-X-C motif chemokine ligand 8)
- DCD (dermcidin)
- DEFB1 (defensin beta 1)
- DEFB103A (defensin beta 103A)
- DEFB103B (defensin beta 103B)
- DEFB105A (defensin beta 105A)
- DEFB4A (defensin beta 4A)
- EGFR (epidermal growth factor receptor)
- FGA (fibrinogen alpha chain)
- FN1 (fibronectin 1)
- HBG2 (hemoglobin subunit gamma 2)
- HIF1A (hypoxia inducible factor 1 subunit alpha)
- HSPA8 (heat shock protein family A (Hsp70) member 8)
- ICAM1 (intercellular adhesion molecule 1)
- IDO1 (indoleamine 2,3-dioxygenase 1)
- IFNB1 (interferon beta 1)
- IL10 (interleukin 10)
- IL17A (interleukin 17A)
- IL17C (interleukin 17C)
- IL18 (interleukin 18)
- IL1A (interleukin 1 alpha)
- IL6 (interleukin 6)
- IRAK4 (interleukin 1 receptor associated kinase 4)
- ITGAM (integrin subunit alpha M)
- ITGB1 (integrin subunit beta 1)
- KRT10 (keratin 10)
- LTF (lactotransferrin)
- MAPK11 (mitogen-activated protein kinase 11)
- MASP1 (MBL associated serine protease 1)
- MBL2 (mannose binding lectin 2)
- MUC5B (mucin 5B, oligomeric mucus/gel-forming)
- MYD88 (MYD88 innate immune signal transduction adaptor)
- NLRP3 (NLR family pyrin domain containing 3)
- NOD2 (nucleotide binding oligomerization domain containing 2)
- NQO1 (NAD(P)H quinone dehydrogenase 1)
- OLFM4 (olfactomedin 4)
- PC (pyruvate carboxylase)
- PIK3CA (phosphatidylinositol-4,5-bisphosphate 3-kinase catalytic subunit alpha)
- PLA2G2A (phospholipase A2 group IIA)
- PLG (plasminogen)
- POMC (proopiomelanocortin)
- PTAFR (platelet activating factor receptor)
- RAB5A (RAB5A, member RAS oncogene family)
- RHOA (ras homolog family member A)
- RNASE7 (ribonuclease A family member 7)
- STXBP2 (syntaxin binding protein 2)
- TGFB1 (transforming growth factor beta 1)
- TIMD4 (T cell immunoglobulin and mucin domain containing 4)
- TLR2 (toll like receptor 2)
- TLR4 (toll like receptor 4)
- TNF (tumor necrosis factor)
- TNFRSF1A (TNF receptor superfamily member 1A)
- VCL (vinculin)
- VWF (von Willebrand factor)

Gene set: staphylococcus
